# prolactin secretion (GO:0070459)

Organism: Homo sapiens
Source: miEAA, GO Annotations indirect mature

microRNAs (5):
- hsa-miR-335-5p
- hsa-miR-196a-5p
- hsa-miR-221-3p
- hsa-miR-30a-5p
- hsa-miR-26b-5p
